# Hsp90 protein binding

Organism: Homo sapiens
Source: Gene Ontology annotations
Aspect: molecular function
Evidence codes: IBA biological aspect of ancestor; IDA direct assay; IEA electronic annotation; IPI physical interaction; ISS sequence or structural similarity; TAS traceable author statement

Binding to Hsp90 proteins, any of a group of heat shock proteins around 90kDa in size.

Genes annotated directly (36):
- CSNK2A1 (casein kinase 2 alpha 1): enables, TAS PMID:19387550
- RPS3 (ribosomal protein S3): enables, IDA PMID:23911537
- TELO2 (telomere maintenance 2): enables, IPI with HSP90AA1 PMID:20864032; IBA
- TSC2 (TSC complex subunit 2): enables, IPI with HSP90AA1, TSC1 PMID:29127155
- PTGES3L (prostaglandin E synthase 3 like): enables, IEA; IBA
- NOD2 (nucleotide binding oligomerization domain containing 2): enables, IDA PMID:24790089
- PTGES3 (prostaglandin E synthase 3): enables, IPI with HSP90AB1 PMID:10543959; IPI with HSP90AB1 PMID:10811660; IPI with HSP90AA1 PMID:19740745; IEA; 1 more
- CYP1A1 (cytochrome P450 family 1 subfamily A member 1): enables, ISS; IEA
- UNC45A (unc-45 myosin chaperone A): enables, IBA; IEA
- HSF1 (heat shock transcription factor 1): enables, IDA PMID:11583998
- PACRG (parkin coregulated): enables, IDA PMID:14532270; IBA
- PPEF2 (protein phosphatase with EF-hand domain 2): enables, IDA PMID:20674765; IBA
- AHR (aryl hydrocarbon receptor): enables, IDA PMID:9079689
- SLC12A2 (solute carrier family 12 member 2): enables, IPI with HSP90AA1 PMID:15347682
- MAPT (microtubule associated protein tau): enables, IPI with UniProtKB:P11499 (occurs in brain) PMID:17517623
- TTC4 (tetratricopeptide repeat domain 4): enables, IEA; IBA
- PPP5C (protein phosphatase 5 catalytic subunit): enables, IPI with HSP90AA1 PMID:15713458; IPI with HSP90AB1 PMID:15713458; IEA
- CHORDC1 (cysteine and histidine rich domain containing 1): enables, IPI with HSP90AA1 PMID:19875381
- STIP1 (stress induced phosphoprotein 1): enables, IPI with HSP90AA1 PMID:29127155; IPI with HSP90AB1 PMID:29127155; IBA
- AHSA1 (activator of HSP90 ATPase activity 1): enables, IPI with HSP90AA1 PMID:29127155; IEA
- FKBP6 (FKBP prolyl isomerase family member 6 (inactive)): enables, ISS; IBA; IEA
- GBP1 (guanylate binding protein 1): enables, IPI with HSP90AA1 PMID:24337748
- NPAS2 (neuronal PAS domain protein 2): enables, IDA PMID:9079689
- KDR (kinase insert domain receptor): enables, TAS PMID:19267251
- HDAC6 (histone deacetylase 6): enables, IDA PMID:15916966
- UNC45B (unc-45 myosin chaperone B): enables, IBA
- NR3C1 (nuclear receptor subfamily 3 group C member 1): enables, IPI with UniProtKB:Q18688 PMID:26593036
- TSC1 (TSC complex subunit 1): enables, IPI with HSP90AA1 PMID:29127155; IPI with HSP90AA1, TSC2 PMID:29127155
- HIF1A (hypoxia inducible factor 1 subunit alpha): enables, IDA PMID:9079689
- HDAC8 (histone deacetylase 8): enables, IPI with HSP90AA1 PMID:16809764; IPI with HSP90AB1 PMID:16809764
- ERN1 (endoplasmic reticulum to nucleus signaling 1): enables, IDA PMID:12446770
- BMAL1 (basic helix-loop-helix ARNT like 1): enables, IDA PMID:9079689
- STUB1 (STIP1 homology and U-box containing protein 1): enables, IDA PMID:11146632
- PPID (peptidylprolyl isomerase D): enables, IDA PMID:12145316
- USP19 (ubiquitin specific peptidase 19): enables, IDA PMID:24356957
- CYP2E1 (cytochrome P450 family 2 subfamily E member 1): enables, ISS

Genes annotated directly: enables, IEA (7):
CDK5, CDC37, GUCY1B1, EIF2AK3, KPNB1, CD24, NUP62

Identifier: GO:0051879
Synonyms: Hsp90 binding; Hsp90 class protein binding
Parent terms: is a heat shock protein binding
